Disease: Wieacker-Wolff syndrome
Species: Rattus norvegicus
Database: Alliance of Genome Resources disease annotations
Description: A syndromic X-linked intellectual disability characterized by severe intellectual deficit, microcephaly, exotropia, distal muscle wasting and low digital arches that has material basis in variation in chromosomal region Xq13-q22.
Identifier: DOID:0060815
Synonyms: contractures of feet, muscle atrophy, and oculomotor apraxia; MCS; Miles-Carpenter syndrome; Miles-Carpenter X-linked mental retardation syndrome; MRXS4; oculomotor apraxia, with congenital contractures and muscle atrophy
Parent terms: is a apraxia; is a syndromic X-linked intellectual disability; is a X-linked recessive disease; is a syndrome; is a ophthalmoplegia; is a muscular atrophy; is a Contracture
Evidence codes: IEA electronic annotation

Associated genes (1):
- Zc4h2 (zinc finger C4H2-type containing): implicated via orthology, IEA based on ZC4H2 (Hsa)
